abnormal gill primordium morphology
Xenopus laevis, Xenbase phenotype annotations

Any unspecified morphological anomaly of the gill primordium, such as, for example, abnormal shape or colour.

Identifier: XPO:0102293
Synonyms: abnormal morphology of gill primordium

Genes whose perturbation gives this phenotype (2):
- hmgn1.L (high mobility group nucleosome binding domain 1 L homeolog): morpholino injection PMID:34478234
- hmgn1.S (high mobility group nucleosome binding domain 1 S homeolog): morpholino injection PMID:34478234
